Airway smooth muscle cell contraction
Homo sapiens, Harmonizome dataset WikiPathways Pathways 2024

Link: https://www.wikipathways.org/pathways/WP4962.html
Set type: pathway
Association: protein-pathway associations from curated pathways
Measurement: association by literature curation

Genes (16):
GNAQ PPP1R14A ADRB2 RHOA GDI1 IL13 MYLK ROCK2 PLCB1 MYL1 RYR1 PPP1CB ITPR3 CALM1 ROCK1 CD38
